Organism: Rattus norvegicus
Source: Reactome, Enrichment Map gene sets
Note: members projected from human orthologs

Genes (282):
Haus3, Rad50, Rad51, Terf2, Fanca, Gtf2h2, Rad18, Tdp2, Xrcc4, Fancb, Eya3, Mapk8, Usp1, Clspn, Cul4b, Ubc, Fancg, Bard1, Topbp1, Ercc6, Fignl1, Fance, Rad52, Ercc1, Pold2,
Dclre1a, Xrcc5, Pold1, Chek1, Terf2ip, Top3a, Ccnh, Prpf19, Cetn2, Hist1h2bc, Nbn, Dna2, Abl1, Pole4, Uba7, Cdk7, Cops7b, Ino80, Pole2, Nsd2, Rfc5, Pias1, Rpa3, H2bc12, Neil3,
Ddb1, Rad51ap1, Usp43, Mad2l2, Sumo3, ENSRNOG00000066901, Pms2, Pold4, Ube2b, Poll, Ercc5, Gtf2h3, Rbx1, Polr2i, Neil2, Polb, Xrcc2, Polr2j, Baz1b, H2ac18, Gps1, Acd, Ube2t, Kat5, Rnf8,
Tcea1, Ccna1, Xrcc6, Babam1, Nthl1, Aqr, Slx1b, Mlh1, Lig1, Yy1, Isy1, Polr2g, Eya2, H2ax, Rpa1, Ogg1, Dtl, Rad51b, Palb2, Xab2, Wdr48, H2ac10, Gtf2h1, Hist1h2bo, Rev1,
Faap24, H4c1, Sumo2, Sirt6, Smarca5, Cops4, Blm, Rfc1, Polr2b, Rad9b, Apbb1, Timeless, Parp1, Ube2l6, Fancf, Ube2v2, Cops7a, Gtf2h5, Rad51c, Pole3, Spidr, Hus1, H2aj, Uvssa, Fen1,
Atrip, Rad17, Cops3, Ruvbl1, Rhno1, Ubbl1, Mutyh, Chek2, Rfc2, Fto, Xpc, Ubb, Ercc3, Pole, Ufd1, Isg15, Mpg, Wrn, Nploc4, Pclaf, Brca1, Sumo1, Fancd2, Lig3, Usp10,
Msh2, Mdc1, Polr2c, Nfrkb, Eya1, Dclre1c, Mnat1, Rad23a, Zfp830, Rchy1, Parp2, Fancc, Faap100, Rpa2, Abraxas1, Actb, Rad23b, Ino80d, Polr2a, Ino80e, Ercc4, Eme2, Slx4, LOC120098305, Kdm4a,
Exo1, Atm, Babam2, Kdm4b, Rnf168, Ppp4c, H2bc1, Nhej1, Ung, Tp53, Eya4, Tfpt, Usp7, Rps27a, Hist1h2bq, Cdk2, AC109542.1, Ubxn1, Polr2d, Rad1, Xrcc1, Ino80c, Actr8, Gen1, Trim25,
Mre11, Vcp, Mbd4, Tipin, Rmi1, Rfc4, Uimc1, Cops8, Pot1, Mus81, H2ac4, Firrm, Brca2, Lig4, Kpna2, Fan1, Rev3l, ENSRNOG00000062927, Terf1, Tinf2, Ppp4r2, Brip1, Tdp1, Pias4, Polq,
Xpa, Polr2e, Polr2f, Polh, Dclre1b, Tdg, Usp45, Poli, Ddb2, Faap20, Parg, H2bc27, Tp53bp1, Cops2, Fancm, Ube2i, Sprtn, Msh6, Alkbh5, Pnkp, Rmi2, H2az2, Pold3, Xrcc3, Chd1l,
Mcrs1, Polk, H2ab2, Pcna, Polm, Cops5, Fanci, Ccna2, Cul4a, Rbbp8, Pias3, Neil1, Smug1, Actr5, Atr, Rfc3, Bap1, Brcc3, Ppp5c, Actl6a, Paxip1, Ino80b, Fancl, Ercc2, Adprs,
Rad9a, Rif1, Eme1, Herc2, Apex1, Prkdc, Cops6

Pathway: DNA Repair
Identifier: R-RNO-73894.1
